Gene set: actg2
Organism: Homo sapiens
Source: Harmonizome dataset GeneRIF Biological Term Annotations
Set type: biological term
Association: gene-biological term associations from literature-supported statements describing functions of genes
Measurement: association by literature curation
actin, gamma 2, smooth muscle, enteric. Actins are highly conserved proteins that are involved in various types of cell motility and in the maintenance of the cytoskeleton. Three types of actins, alpha, beta and gamma, have been identified in vertebrates. Alpha actins are found in muscle tissues and are a major constituent of the contractile apparatus. The beta and gamma actins co-exist in most cell types as components of the cytoskeleton and as mediators of internal cell motility. This gene encodes actin gamma 2; a smooth muscle actin found in enteric tissues. Alternative splicing results in multiple transcript variants encoding distinct isoforms. Based on similarity to peptide cleavage of related actins, the mature protein of this gene is formed by removal of two N-terminal peptides.[provided by RefSeq, Dec 2010] (NCBI Entrez Gene Database, 72)

Genes (3):
- ACTG2 (actin gamma 2, smooth muscle)
- MYOCD (myocardin)
- NKX3-1 (NK3 homeobox 1)
